# Leukemia_Vallat03_36genes

Organism: Homo sapiens
Source: GeneSigDB
Tissue: Leukemia
Study organism: Human
Platform: affy_HuGeneFL
Source paper: PMID 12586635, Figure1bb1

Figure 1bb. Microarray data analysis showing relative down-regulated Gene expression levels of the B-CLL subset resistant to irradiation-induced apoptosis. (B) Comparisons between all resistant (R ) versus sensitive (S ) samples in 2 microarrays at 3 hours after irradiation only  expressing both p53wt (R 1/S 1  R 2/S 2)  and p53mt (Rm /S 1)  showed that 36 transcripts were down-regulated in all resistant B-CLL samples  regardless of p53 status.

Genes (32):
CAPG, CCL3, CTDSP2, CXCL10, DHX8, DNAJB1, ECH1, FLII, FUT1, GBP2, GSTM4, HSPB1, INS, IRF1, KDM5C, MAP2K2, MT2A, PI3, POU2F2, PPIB, PSME2, PTMS, PTOV1, RAP1GAP, SERPINF2,
SNX17, SP110, SPIB, STAT1, TAP1, TRADD, TXNIP
